microRNA set: EVI2B
Species: Homo sapiens
Database: miEAA, miRTarBase mature

microRNAs (1):
hsa-miR-142-3p
